Organism: Bos taurus
Source: Gene Ontology annotations
Aspect: biological process
Evidence codes: IEA electronic annotation

Genes annotated directly (2):
- NOTCH1 (notch receptor 1): involved in, IEA
- EDNRA (endothelin receptor type A): involved in, IEA

Further genes annotated to more specific terms (4):
HAND1, HAND2, MEF2C, MESP1

GO term: cardiac chamber formation
The developmental process pertaining to the initial formation of a cardiac chamber from unspecified parts. A cardiac chamber is an enclosed cavity within the heart.
Identifier: GO:0003207
Synonyms: heart chamber formation
Parent terms: is a anatomical structure formation involved in morphogenesis; part of cardiac chamber morphogenesis
Child terms with annotated genes: cardiac atrium formation (1); cardiac ventricle formation (4)
